Organism: Drosophila melanogaster
Source: FlyEnrichr library GO Biological Process GeneRIF
Set type: genes linked to the term through PubMed papers that mention both

Genes (17):
- Act42A (Actin 42A)
- BEAF-32 (Boundary element-associated factor of 32kD)
- chinmo (Chronologically inappropriate morphogenesis)
- CtBP (C-terminal Binding Protein)
- EcR (Ecdysone receptor)
- emc (extra macrochaetae)
- eve (even skipped)
- eya (eyes absent)
- gro (groucho)
- H (Hairless)
- heph (hephaestus)
- hpo (hippo)
- N (Notch)
- pho (pleiohomeotic)
- Su(H) (Suppressor of Hairless)
- wg (wingless)
- yki (yorkie)

Gene list: negative regulation of cell fate specification (GO:0009996)
